microRNA set: pentose-phosphate shunt, non-oxidative branch (GO:0009052)
Species: Homo sapiens
Database: miEAA, GO Annotations indirect mature

microRNAs (38):
- hsa-miR-4659a-3p
- hsa-miR-6875-3p
- hsa-miR-516a-3p
- hsa-miR-142-3p
- hsa-miR-4659b-3p
- hsa-miR-935
- hsa-miR-206
- hsa-miR-148b-3p
- hsa-miR-3180-5p
- hsa-miR-1-3p
- hsa-miR-6728-3p
- hsa-let-7b-5p
- hsa-miR-627-3p
- hsa-miR-30e-5p
- hsa-miR-520a-5p
- hsa-miR-149-5p
- hsa-miR-943
- hsa-miR-124-3p
- hsa-miR-7162-5p
- hsa-miR-892c-3p
- hsa-miR-191-5p
- hsa-miR-106b-3p
- hsa-miR-26a-5p
- hsa-miR-92a-3p
- hsa-miR-516b-3p
- hsa-miR-373-3p
- hsa-miR-4676-3p
- hsa-miR-30c-5p
- hsa-miR-331-3p
- hsa-miR-484
- hsa-miR-2115-5p
- hsa-miR-378a-5p
- hsa-miR-34a-5p
- hsa-miR-1260b
- hsa-miR-525-5p
- hsa-miR-3670
- hsa-miR-452-5p
- hsa-miR-615-3p
